protein-containing complex organization
Danio rerio, Gene Ontology annotations

Any process in which macromolecules aggregate, disaggregate, or are modified, resulting in the formation, disassembly, or alteration of a protein complex.

Identifier: GO:0043933
Synonyms: protein complex subunit organisation; protein complex subunit organization
Parent terms: is a cellular component organization
Child terms with annotated genes: nuclear pore organization (8); protein-containing complex disassembly (42); protein-containing complex remodeling (2); protein-containing complex assembly (409); protein-DNA complex organization (48); protein-lipid complex organization (3); protein-RNA complex organization (80)
Aspect: biological process
Further genes annotated only to more specific terms: 460
Evidence codes: IEA electronic annotation

Genes annotated directly (1):
- ckap5 (cytoskeleton associated protein 5): involved in, IEA
